Organism: Mus musculus
Source: miEAA, GO Annotations indirect mature

microRNAs (5):
mmu-miR-339-3p, mmu-miR-466d-5p, mmu-miR-466i-5p, mmu-miR-466k, mmu-miR-466l-5p

microRNA set: adenylate cyclase-inhibiting opioid receptor signaling pathway (GO:0031635)
